Relations of Homo sapiens C18orf21 in curated interaction databases, through Pathway Commons

C18orf21 interacts with A2ML1 (BioGRID) [PMID 33961781]; ACOX1 (BioGRID) [PMID 33961781]; ACP3 (BioGRID) [PMID 33961781]; ACP7 (BioGRID) [PMID 33961781]; AHNAK2 (BioGRID) [PMID 33961781]; AKR1B10 (BioGRID) [PMID 33961781]; ALDH1A1 (BioGRID) [PMID 33961781]; ALOX12B (BioGRID) [PMID 33961781]; ANKRD22 (BioGRID) [PMID 33961781]; ANXA8 (BioGRID) [PMID 33961781]; ANXA9 (BioGRID) [PMID 33961781]; APP (BioGRID) [PMID 21832049]; APPL1 (BioGRID) [PMID 33961781]; ATP6V1C2 (BioGRID) [PMID 33961781]; BAX (IntAct/BioGRID) [PMID 26496610]; C3 (BioGRID) [PMID 33961781]; CALML3 (BioGRID) [PMID 33961781]; CALML5 (BioGRID) [PMID 33961781]; CASP14 (BioGRID) [PMID 33961781]; CBR1 (BioGRID) [PMID 33961781]; CBX1 (IntAct/BioGRID) [PMID 26496610]; CBX6 (BioGRID) [PMID 33961781]; CD207 (BioGRID) [PMID 33961781]; CDSN (BioGRID) [PMID 33961781]; CHI3L2 (BioGRID) [PMID 33961781].
C18orf21 interacts with CKAP4 (BioGRID) [PMID 33961781]; CLIC3 (BioGRID) [PMID 33961781]; CLIP1 (BioGRID) [PMID 33961781]; CRYAB (BioGRID) [PMID 33961781]; CRYBG1 (BioGRID) [PMID 33961781]; CYP4F22 (BioGRID) [PMID 33961781]; DBNL (BioGRID) [PMID 33961781]; DMKN (BioGRID) [PMID 33961781]; DNM2 (BioGRID) [PMID 33961781]; DSC1 (BioGRID) [PMID 33961781]; DSC3 (BioGRID) [PMID 33961781]; DSG3 (BioGRID) [PMID 33961781]; DSP (BioGRID) [PMID 33961781]; ENDOU (BioGRID) [PMID 33961781]; EPPK1 (BioGRID) [PMID 33961781]; EPS8L1 (BioGRID) [PMID 33961781]; ESR1 (IntAct/BioGRID) [PMID 31527615]; ESR2 (BioGRID) [PMID 29509190]; EVPL (BioGRID) [PMID 33961781]; FBXO31 (IntAct/BioGRID) [PMID 26496610]; FCGBP (BioGRID) [PMID 33961781]; FGA (BioGRID) [PMID 33961781]; FGB (BioGRID) [PMID 33961781]; FGG (BioGRID) [PMID 33961781]; FLG (BioGRID) [PMID 33961781].
C18orf21 interacts with GLUL (BioGRID) [PMID 33961781]; GSDMA (BioGRID) [PMID 33961781]; H1-5 (BioGRID) [PMID 33961781]; H2AX (BioGRID) [PMID 33961781]; H3-7 (BioGRID) [PMID 33961781]; HAL (BioGRID) [PMID 33961781]; HEATR1 (IntAct/BioGRID) [PMID 30021884]; HMGCS1 (BioGRID) [PMID 33961781]; HNF4A (BIND) [PMID 14988562]; HNRNPU (IntAct/BioGRID) [PMID 26496610]; HPGD (BioGRID) [PMID 33961781]; HUWE1 (IntAct/BioGRID) [PMID 26496610]; IDH2 (BioGRID) [PMID 33961781]; IGLL5 (BioGRID) [PMID 33961781]; IL1RN (BioGRID) [PMID 33961781]; IL36G (BioGRID) [PMID 33961781]; IL36RN (BioGRID) [PMID 33961781]; IMPA2 (BioGRID) [PMID 33961781]; IVL (BioGRID) [PMID 33961781]; KIF18A (IntAct/BioGRID) [PMID 26496610]; KIF22 (IntAct/BioGRID) [PMID 26496610]; KLK10 (BioGRID) [PMID 33961781]; KLK6 (BioGRID) [PMID 33961781]; KLK7 (BioGRID) [PMID 33961781]; LCN2 (BioGRID) [PMID 33961781].
C18orf21 interacts with LCP1 (BioGRID) [PMID 33961781]; LGALS7 (BioGRID) [PMID 33961781]; LGALS7B (BioGRID) [PMID 33961781]; MACROH2A1 (BioGRID) [PMID 33961781]; MECP2 (IntAct/BioGRID) [PMID 28514442, 33961781]; MOB3C (BioGRID) [PMID 37536630]; MX1 (BioGRID) [PMID 33961781]; NAGK (BioGRID) [PMID 33961781]; NCCRP1 (BioGRID) [PMID 33961781]; NDRG2 (BioGRID) [PMID 33961781]; NEFH (BioGRID) [PMID 33961781]; NEPRO (IntAct/BioGRID) [PMID 28514442, 33961781]; NIFK (BioGRID) [PMID 34079125]; NPM1 (BioGRID) [PMID 35271311]; NPM3 (BioGRID) [PMID 33961781]; OASL (BioGRID) [PMID 33961781]; ORM1 (BioGRID) [PMID 33961781]; PKP1 (BioGRID) [PMID 33961781]; PKP3 (BioGRID) [PMID 33961781]; PLA2G4D (BioGRID) [PMID 33961781]; PLEKHA4 (BioGRID) [PMID 31091453]; POF1B (BioGRID) [PMID 33961781]; POP1 (IntAct/BioGRID) [PMID 28514442, 33961781]; POP4 (IntAct/BioGRID) [PMID 26186194, 28514442, 33961781]; POP5 (IntAct/BioGRID) [PMID 28514442, 33961781].
C18orf21 interacts with POP7 (IntAct/BioGRID) [PMID 28514442, 33961781]; PPIA (BioGRID) [PMID 33961781]; PPL (BioGRID) [PMID 33961781]; PPP2R5A (BioGRID) [PMID 33961781]; PPP2R5B (BioGRID) [PMID 33961781]; PPP2R5C (BioGRID) [PMID 33961781]; PPP2R5D (BioGRID) [PMID 33961781]; PSMD10 (BioGRID) [PMID 33961781]; PYCARD (BioGRID) [PMID 33961781]; QDPR (BioGRID) [PMID 33961781]; RAB14 (BioGRID) [PMID 33961781]; RAB5A (BioGRID) [PMID 33961781]; RAB5B (BioGRID) [PMID 33961781]; RARA (BioGRID) [PMID 35271311]; RDH12 (BioGRID) [PMID 33961781]; RNF113A (BioGRID) [PMID 35819319]; RPL31 (BioGRID) [PMID 34079125]; RPP14 (IntAct/BioGRID) [PMID 28514442, 33961781]; RPP25 (IntAct/BioGRID) [PMID 26186194, 28514442, 33961781]; RPP25L (IntAct/BioGRID) [PMID 28514442, 33961781]; RPP30 (IntAct/BioGRID) [PMID 28514442, 33961781]; RPP38 (IntAct/BioGRID) [PMID 28514442, 33961781]; RPP40 (IntAct/BioGRID) [PMID 28514442, 33961781]; RPS24 (BioGRID) [PMID 34079125]; S100A2 (BioGRID) [PMID 33961781].
C18orf21 interacts with S100A7 (BioGRID) [PMID 33961781]; S100A7A (BioGRID) [PMID 33961781]; S100A8 (BioGRID) [PMID 33961781]; S100A9 (BioGRID) [PMID 33961781]; S100B (BioGRID) [PMID 33961781]; SBSN (BioGRID) [PMID 33961781]; SCEL (BioGRID) [PMID 33961781]; SDR16C5 (BioGRID) [PMID 33961781]; SDR9C7 (BioGRID) [PMID 33961781]; SERPINA1 (BioGRID) [PMID 33961781]; SERPINA3 (BioGRID) [PMID 33961781]; SERPINB13 (BioGRID) [PMID 33961781]; SERPINB2 (BioGRID) [PMID 33961781]; SERPINB3 (BioGRID) [PMID 33961781]; SERPINB4 (BioGRID) [PMID 33961781]; SERPINB7 (BioGRID) [PMID 33961781]; SPTBN2 (BioGRID) [PMID 33961781]; STAT3 (BioGRID) [PMID 33961781]; SULT2B1 (BioGRID) [PMID 33961781]; TF (BioGRID) [PMID 33961781]; TGM1 (BioGRID) [PMID 33961781]; TGM3 (BioGRID) [PMID 33961781]; TMEM40 (BioGRID) [PMID 33961781]; TRIM29 (BioGRID) [PMID 33961781]; TYMP (BioGRID) [PMID 33961781].
C18orf21 interacts with UGP2 (BioGRID) [PMID 33961781]; VIM (BioGRID) [PMID 33961781]; YOD1 (BioGRID) [PMID 33961781]; ZNF185 (BioGRID) [PMID 33961781]; ZRANB1 (BioGRID) [PMID 35944360].